Curated Gene Ontology annotations of one organism
Evidence codes: ISS sequence or structural similarity

cytoplasm (cellular component, GO:0005737)
- gyrB (DNA gyrase subunit B): located in, ISS

Organism: Acinetobacter lwoffii
